Organism: Homo sapiens
Source: Enrichr library Rummagene kinases
Set type: gene sets mined from supplementary tables of open-access papers
Resource: https://rummagene.com/

Genes (58):
BRINP3, EPPK1, ERAL1, ERBB4, ERCC2, ERICH6, ERMN, ERP44, EVC2, EXOC1, F8, FADS3, FAM169A, FAM184A, FAM47A, FAM47B, FAM47C, FAM47DP, FAM91A1, FAN1, FAR2, FASTKD1, FAT3, FAXC, FBN1,
FBN2, FBXL18, FBXL2, FBXO28, FBXO46, FCHSD2, FEZ1, FGD2, FHIP1A, FILIP1L, FLNC, FMN1, FMOD, FN1, FNDC1, FNIP1, FOXC1, FSIP2, FTSJ3, FZD10, FZD3, FZD6, GABRG2, GARNL3, GATAD2B,
GBP4, GBP7, GBX2, PABIR2, SELENOI, SPATA31D3, TASOR2, TOGARAM1

Set: PMC4070589-NIHMS573166-supplement-1.pdf-50-EPHB6 EPHB6
Study: PMC4070589
